Gene set: PMC10484938__F7
Species: Homo sapiens
Database: Harmonizome dataset PFOCR Pathway Figure Associations 2024
Description: Metabolic remodeling in the brain and liver following STF (Pathway Figure Optical Character Recognition, )
Study: PMC10484938
Link: https://pfocr.wikipathways.org/figures/PMC10484938__F7.html
Set type: pathway
Association: protein-pathway associations extracted from figures in published literature
Measurement: association by literature curation

Genes (10):
HNMT, MTR, BHMT, ASL, RIMKLA, FOLH1, CIT, GPT2, RIMKLB, ASS1
